# nuclear type mitochondrial complex I deficiency 13

Organism: Xenopus laevis
Source: Alliance of Genome Resources disease annotations
Evidence codes: IEA electronic annotation

A nuclear type mitochondrial complex I deficiency that has material basis in homozygous or compound heterozygous mutation in the NDUFA2 gene on chromosome 5q31.3.

Associated genes (1):
- ndufa2.L (NADH:ubiquinone oxidoreductase subunit A2 L homeolog): implicated via orthology, IEA based on NDUFA2 (Hsa)

Identifier: DOID:0112076
Synonyms: MC1DN13; NDUFA2-related condition
Parent terms: is a autosomal recessive disease; is a nuclear type mitochondrial complex I deficiency
